GO term: regulatory ncRNA 3'-end processing
Species: Schizosaccharomyces pombe
Database: Gene Ontology annotations
Description: Any process involved in forming the mature 3' end of a regulatory non-coding RNA molecule.
Identifier: GO:0043628
Parent terms: is a RNA 3'-end processing; is a regulatory ncRNA processing
Child terms with annotated genes: priRNA 3'-end processing (4); siRNA 3'-end processing (2)
Aspect: biological process
Evidence codes: EXP inferred from experiment

Genes annotated directly (3):
- mmi1 (YTH family RNA-binding protein Mmi1): involved in, EXP PMID:32546512
- seb1 (poly(A)site selection protein Seb1): involved in, EXP PMID:34389684
- erh1 (protein erh1): involved in, EXP PMID:32546512

Further genes annotated to more specific terms (4):
- cid14 (TRAMP complex poly(A) polymerase subunit Cid14)
- ago1 (argonaute)
- tri1 (CAF1 family ribonuclease)
- cid12 (poly(A) polymerase Cid12)
